nucleoid
Pseudomonas aeruginosa PAO1, Gene Ontology annotations

The region of a virus, bacterial cell, mitochondrion or chloroplast to which the nucleic acid is confined.

Identifier: GO:0009295
Parent terms: is a cellular anatomical structure
Child terms with annotated genes: bacterial nucleoid (11)
Aspect: cellular component
Evidence codes: IBA biological aspect of ancestor; IEA electronic annotation

Genes annotated directly (1):
- ssb (single-stranded DNA-binding protein): is active in, IBA

Genes annotated directly: located in, IEA (4):
PA1533, PA3263, PA3849, PA4421

Further genes annotated to more specific terms (8):
- recN (DNA repair protein RecN)
- himD (integration host factor subunit beta)
- recQ (ATP-dependent DNA helicase RecQ)
- PA3940 (DNA binding protein)
- himA (integration host factor subunit alpha)
- hupB (DNA-binding protein HU)
- PA5348 (DNA-binding protein)
- recO (DNA repair protein RecO)
